Organism: Xenopus laevis
Source: Alliance of Genome Resources disease annotations
Evidence codes: IEA electronic annotation

Associated genes (1):
- spidr.L (scaffold protein involved in DNA repair L homeolog): implicated via orthology, IEA based on SPIDR (Hsa)

Disease: ovarian dysgenesis 9
A 46 XX gonadal dysgenesis characterized by severe nonsyndromic primary ovarian insufficiency with primary amenorrhea, hypoplastic or absent ovaries, and delayed bone age that has material basis in homozygous mutation in the SPIDR gene on chromosome 8q11.
Identifier: DOID:0061013
Synonyms: ODG9
Parent terms: is a autosomal recessive disease; is a 46 XX gonadal dysgenesis
